Agalychnis callidryas: curated Gene Ontology annotations
Source: UniProt-GOA
Evidence codes: EXP inferred from experiment; IDA direct assay

negative regulation of artery smooth muscle contraction (biological process, GO:1905655)
- L0PJV8 ([Thr6]-bradykinyl-Val,Asp): involved in, IDA PMID:24394432

positive regulation of small intestine smooth muscle contraction (biological process, GO:1904349)
- L0PJV8: involved in, IDA PMID:24394432

positive regulation of uterine smooth muscle contraction (biological process, GO:0070474)
- L0PJV8: involved in, IDA PMID:24394432

extracellular region (cellular component, GO:0005576)
- B6HY15 (Adenoregulin-related peptide): located in, EXP PMID:18555027
- L0P329 (Medusin-C1): located in, EXP PMID:23415652
- L0PJV8: located in, IDA PMID:24394432
- B6HY14 (Caerin-regulated peptide): located in, EXP PMID:18555027
- B6HY16 (Dermaseptin-related peptide): located in, EXP PMID:18555027

B1 bradykinin receptor binding (molecular function, GO:0031712)
- L0PJV8: enables, IDA PMID:24394432

B2 bradykinin receptor binding (molecular function, GO:0031713)
- L0PJV8: enables, IDA PMID:24394432
